microRNA set: magnesium ion homeostasis (GO:0010960)
Species: Mus musculus
Database: miEAA, GO Annotations indirect mature

microRNAs (50):
- mmu-miR-335-3p
- mmu-miR-1896
- mmu-miR-340-5p
- mmu-miR-546
- mmu-miR-129-5p
- mmu-miR-30a-5p
- mmu-miR-34b-5p
- mmu-let-7b-5p
- mmu-miR-339-5p
- mmu-miR-466f-3p
- mmu-miR-433-3p
- mmu-miR-1195
- mmu-miR-155-5p
- mmu-miR-223-3p
- mmu-miR-15a-5p
- mmu-miR-449c-5p
- mmu-miR-758-3p
- mmu-miR-3088-3p
- mmu-miR-297a-5p
- mmu-miR-136-5p
- mmu-miR-23a-3p
- mmu-miR-3082-5p
- mmu-miR-10b-5p
- mmu-miR-3106-5p
- mmu-miR-5135
- mmu-miR-181a-5p
- mmu-miR-9-5p
- mmu-miR-24-3p
- mmu-miR-449a-5p
- mmu-miR-34c-5p
- mmu-miR-139-5p
- mmu-miR-759
- mmu-miR-10a-5p
- mmu-miR-342-3p
- mmu-miR-3079-5p
- mmu-miR-804
- mmu-miR-665-3p
- mmu-miR-34a-5p
- mmu-miR-709
- mmu-miR-5101
- mmu-miR-362-5p
- mmu-miR-1199-5p
- mmu-miR-301b-3p
- mmu-miR-449b
- mmu-miR-425-5p
- mmu-miR-7b-5p
- mmu-miR-298-5p
- mmu-miR-30c-5p
- mmu-miR-3089-5p
- mmu-miR-706
